Organism: Mus musculus
Source: Enrichr
Each entry lists genes associated with a phenotype.

Nuchal Edema MP:0012269: Mymx, Adam17, Casz1, Nprl3, Cdk13, Svep1
Obstructive Hydrocephaly MP:0000917: Katnip, Smarcb1, Tal2, Nek1, Ulk4, Eml1, Myo9a, Jam3
Olfactory Bulb Hypoplasia MP:0010059: Arb2a, Kifbp, Chd7, Chmp1a, Nosip, Hesx1, Tbr1, Wdr11
Osteomalacia MP:0009445: Phospho1, Cyp27b1, Dmp1, Ano6, Snx10, Fgf23, Phex
Osteomyelitis MP:0005190: Cebpe, Il1r1, Sh3bp2, Enpp1, Nlrp3, Ano5, Snx10
Ovarian Follicular Cyst MP:0009444: Cdh5, Six6, Adrm1, Hsf2, Tbpl2, Esr1, Cyp19a1
Ovary Degeneration MP:0013236: Meiosin, Msh5, Nbn, Taf4b, Atm, Brca2, Gmnc, Terb1
Ovary Hypoplasia MP:0005158: Nr5a1, Sh2b1, Fanca, Fancc, Ggt1, Cbfa2t2
Palatal Shelf Fusion With Tongue Or Mandible MP:0009884: Kdf1, Jag2, Ripk4, Fgf10, Arhgap29, Irf6, Sfn, Fgfr2
Pale Lung MP:0010887: Errfi1, Wwtr1, Creb1, Adam17, Ptges3, Atp23
Pale Spleen MP:0009246: Fen1, Ifng, Rasa3, Alpl, Asah1, Gata1
Pancreas Fibrosis MP:0003334: Pkd1, Pkhd1, Agtr2, Fgf10, Bhlha15, Hnf1b, Cys1, Lat
Pancreas Necrosis MP:0009148: Kcnh6, Atp8a2, Scgb1a1, Ccpg1, Pdcd1, Vsir, Men1, Ptgs2
Pancreatic Acinar Cell Zymogen Granule Accumulation MP:0009161: Vamp8, Tk1, Sytl1, Neurog3, Cftr, Neurod1
Parturition Failure MP:0012010: Ptgfr, Gadd45a, Pla2g4a, AKR1C3, Kcnn3, Antxr2, Kalrn
Pelvic Kidney MP:0011361: Cyp26a1, Foxd1, Nog, Sh3pxd2a, Chtop, Pbx1
Periodontium Inflammation MP:0030132: Csgalnact1, Postn, Src, Notum, Ano5, Dspp
Persistent Hyperplastic Primary Vitreous MP:0010711: Rxra, Notch2, Cdkn2a, Aldh1a3, Rarb, Stra6
Persistent Right 6Th Pharyngeal Arch Artery MP:0013917: Tbx2, Ednra, Sh3pxd2a, Traf6, Ece1, Rpgrip1l, Prrc2b
Phenotypic Reversion MP:0003171: Oca2, a, Myo5a, Mitf, Hprt1, Mbp
Photosensitivity MP:0001999: Gngt1, Crb1, Opn4, Rho, Ercc6, Xpc
Pillar Cell Degeneration MP:0004586: Adgrv1, Ocm, Ercc6, Atp2b2, Espn, Gata3, Pou4f3, Sod1
Pituitary Gland Hyperplasia MP:0000635: Cacnb4, Cdkn1b, Cdkn2c, Cyp11b1, Prl, Drd2
Pituitary Gland Hypoplasia MP:0002659: Prop1, Ndst1, Six6, Ghrh, Hes1, Pitx2, Disp1, Sim1
Placenta Necrosis MP:0013247: Kifbp, Rpgrip1l, Traf2, Cert1, Colgalt1, Fryl, Psph
Podocyte Hypertrophy MP:0011871: Magi2, Wt1, Col17a1, Nphs2, Rrm2b, Col4a4, Bcl2
Podocyte Microvillus Transformation MP:0011868: Magi2, Wt1, Col4a3, Nphs2, Rhpn1, Mafb
Polyphalangy MP:0000413: Rai1, Recql4, Cyp51, Wdr19, Zbtb16, Gli3, Mks1
Poor Arterial Differentiation MP:0000262: Notch3, Acvrl1, Cxcl12, Cxcr4, Mib1, Tmem100
Porphyria MP:0005654: Ireb2, Hmbs, Kcna1, Uros, Cpox, Abcg2
Premature Coronal Suture Closure MP:0030350: Dusp6, Fgf9, Fgfr1, Twist1, Tgfbr1, Fgfr2
Premature Cranial Suture Closure MP:0000081: Thrb, Fgfr1, Erf, Twist1, Tgfbr1, Ahdc1, Fgfr2
Premature Endochondral Bone Ossification MP:0003417: Pthlh, Hdac4, Nsdhl, Thrb, Twist1, Fgfr3
Premature Ovarian Failure MP:0031020: Kif18a, Mcm9, Lhx8, Taf4b, Tmco1, Cyp7b1, Cpeb3, Gclm
Preneoplasia MP:0002009: Ar, Rb1, Ptger4, Nkx3-1, Vhl, Pdcd4, Prkdc
Presphenoid Bone Hypoplasia MP:0004450: Arl6, Gsc, Chrd, Memo1, Vax1, Alx1, Mn1, Mks1
Preweaning Lethality MP:0010770: Bmp5, Mms22l, Rnaseh2b, Emc7, Pepd, Hic2, Pls3
Progressive Hair Loss MP:0009004: Cers4, Gk5, Scd1, Gsdma, Tmprss6, E2f2, Hr, Gli2
Prolonged Excitatory Postsynaptic Current Decay Time MP:0011273: Gabrb3, Dlg3, Grid2, Cacna1a, Clstn1, Cdc42ep4, Slc1a3, Lzts1
Prominent Forehead MP:0030049: Col2a1, Tpo, Col11a2, Nedd4, Pole4, Cycs, Prickle1, Baz1b

Collection: MGI Mammalian Phenotype Level 4 2024
